# L-3-cyanoalanine synthase activity

Organism: Arabidopsis thaliana
Source: Gene Ontology annotations
Aspect: molecular function
Evidence codes: IDA direct assay; IEA electronic annotation; IMP mutant phenotype

Catalysis of the reaction: L-cysteine + HCN = sulfide + L-3-cyanoalanine.

Genes annotated directly (3):
- CYSC1 (cysteine synthase C1): enables, IDA PMID:10889265; IMP PMID:29490083; IMP PMID:30377236; IEA
- CYSD1 (cysteine synthase D1): enables, IEA
- CYSD2 (cysteine synthase D2): enables, IEA

Identifier: GO:0050017
Parent terms: is a carbon-sulfur lyase activity
